# amphisome

Organism: Mus musculus
Source: Gene Ontology annotations
Aspect: cellular component
Evidence codes: IBA biological aspect of ancestor; IEA electronic annotation; ISO sequence orthology

Intermediate organelles formed during macroautophagy through the fusion between autophagosomes and endosomes.

Genes annotated directly (2):
- Lrrk2 (leucine-rich repeat kinase 2): located in, IEA; ISO
- Sqstm1 (sequestosome 1): is active in, IBA | located in, IEA; ISO

Further genes annotated to more specific terms (10):
Chmp1a, Chmp1b, Chmp2a, Chmp2b, Chmp3, Chmp4b, Chmp4c, Chmp5, Chmp6, Chmp7

Identifier: GO:0044753
Parent terms: is a autophagosome
Child terms with annotated genes: amphisome membrane (10)
